Organism: Homo sapiens
Source: Harmonizome dataset TISSUES Text-mining Tissue Protein Expression Evidence Scores
Set type: tissue
Association: protein-tissue associations from automated text-mining of biomedical literature
Measurement: association by text-mining

Genes (38):
- PDE6A (phosphodiesterase 6A)
- ELN (elastin)
- PDE6C (phosphodiesterase 6C)
- CALD1 (caldesmon 1)
- PDE11A (phosphodiesterase 11A)
- PDE6B (phosphodiesterase 6B)
- PDE5A (phosphodiesterase 5A)
- VIPR2 (vasoactive intestinal peptide receptor 2)
- PDE10A (phosphodiesterase 10A)
- ACTG2 (actin gamma 2, smooth muscle)
- SLC18A3 (solute carrier family 18 member A3)
- NPPC (natriuretic peptide C)
- PDE4A (phosphodiesterase 4A)
- EN2 (engrailed homeobox 2)
- HMOX2 (heme oxygenase 2)
- NPR3 (natriuretic peptide receptor 3)
- BDKRB2 (bradykinin receptor B2)
- CTH (cystathionine gamma-lyase)
- VIPR1 (vasoactive intestinal peptide receptor 1)
- EDN1 (endothelin 1)
- GUCY2C (guanylate cyclase 2C)
- NPR1 (natriuretic peptide receptor 1)
- PPARD (peroxisome proliferator activated receptor delta)
- MYH11 (myosin heavy chain 11)
- AR (androgen receptor)
- CALCA (calcitonin related polypeptide alpha)
- MCM8 (minichromosome maintenance 8 homologous recombination repair factor)
- VIP (vasoactive intestinal peptide)
- NOG (noggin)
- RYR1 (ryanodine receptor 1)
- CBS (cystathionine beta-synthase)
- KNG1 (kininogen 1)
- ADCYAP1 (adenylate cyclase activating polypeptide 1)
- NOS3 (nitric oxide synthase 3)
- BMP4 (bone morphogenetic protein 4)
- TH (tyrosine hydroxylase)
- TPM1 (tropomyosin 1)
- TRPV1 (transient receptor potential cation channel subfamily V member 1)

Gene list: vaginal smooth muscle
